atrioventricular valve formation (GO:0003190)
Mus musculus, miEAA, GO Annotations indirect mature

microRNAs (10):
mmu-miR-122-5p, mmu-miR-146b-5p, mmu-miR-15a-5p, mmu-miR-1a-3p, mmu-miR-23b-3p, mmu-miR-24-3p, mmu-miR-26a-5p, mmu-miR-27b-3p, mmu-miR-324-3p, mmu-miR-451a
